# CDKL2 (cyclin dependent kinase like 2)

Organism: Homo sapiens
Source: KEA3, mentha library
Content: binding partners from mentha

Interacting proteins (6):
CDK14 FRY APP KRTAP11-1 HSP90AA1 CDC37
